Transcription factor: THAP1 (THAP domain containing 1)
Species: Homo sapiens
Database: ChEA3 tissue library, brain
Content: genes co-expressed with the factor in samples of this tissue

Co-expressed genes (300):
RP11-702F3.2, RPL5P19, RPS2P41, AC092933.3, MUSK, TNFAIP6, RPS26P30, CTD-2207L17.1, RP3-405J10.5, AADACL2, RP11-316M21.9, RPL19P14, RRM2P4, CYP24A1, OR7E115P, COLEC10, RP3-405J10.2, NGLY1, RP11-752P2.2, GLDC, MYO1H, NEK3, ETF1P1, FRG2LP, CDC25C,
RP11-85D18.1, GLYATL3, LAMC3, POLD3, PLAG1, RP11-478C6.5, RS1, CTB-47B8.4, CTD-2144E22.11, RP11-1315F8.2, DRC11L, CASP2, AC093787.1, MTHFD2P6, SRPK1, CUL4A, XRRA1, FAM197Y6, OR6M1, SLC30A7, ADNP, RP11-637O19.3, PRDM1, C1QTNF3, RP11-678G14.5,
RP11-139K1.2, RGS2, AC012354.8, ATAD5, ANKRD31, FAM197Y8, ACTBP8, CNPY4, RP11-326A13.3, LA16C-306E5.1, MDM4, MRPS10, AP000436.4, MIPEPP1, MFAP2, HNRNPA3P11, RP11-1134I14.2, HMGN2P31, AL137860.1, RP11-447H19.3, RP11-344N17.12, CBY1, XRCC2, ASLP1, BPI,
RP4-682C21.2, PKMP1, GINS4, CNOT6L, PRPF40A, NDUFV2, RP1-300I2.2, XRCC4, TUBAP1, FAM197Y2, TM9SF2, ZNF473, FFAR2, TCF21, RPP30, KCNS3, ATP5F1C, ORC6, RP11-79D8.2, C1GALT1C1, KCNK10, BUB1B-PAK6, DGAT2L6, CDCA7, ZNF714,
PTTG1, G2E3, XX-CR54.1, NDUFAF7, MTND6P18, APOC1P1, SCB-64M4.1, THRAP3, AC016142.1, AC104981.1, AL133335.1, RP11-65E22.2, AC243945.1, TGFBR1, ZNF286A, NFKBIZ, LEF1, MTND5P2, TDRD3, RASAL2, SNRPG, AC066615.1, CNOT9, PPIAP3, PSMD11,
CCNB1, ZNF726, RP4-789D17.4, RHEX, RP5-964H19.2, AC109829.2, SCML1, DMRTB1, TNFAIP8, TOR1AIP2, CH17-270A2.2, MTF2, GS1-257G1.1, RP11-89K11.1, CSNK1A1, PARPBP, H2AZ1, FANCI, ZNF250, BRCA2, MAP3K1, RP3-422G23.4, RPL9P16, CTC-359D24.3, PAICS,
CDC5L, TRIM59, TMSB15A, CKS2, PIF1, PRPF4, MTCO2P17, THAP5, HCAR1, PCDHGA8, RP4-551E13.2, FRZB, ZNF814, NEK2, RP11-561C5.1, VRK1, DEDD, ZNF267, ILF2, RP11-299A16.1, CTD-2089O24.2, ZC3HAV1, RP11-252O18.3, TMEM14B, C4orf46,
OPN1SW, IGHV3-21, CSRP2, PATL2, HAVCR2, NINL, INSL4, EIF4E, RP11-184C23.4, NOP10, RP11-320L11.2, AQP10, BUB1, AC079753.4, ELMO2, NOP58, NMD3P1, RBMY2FP, SKA1, RP5-878I13.1, PSMA3, RP11-507K12.1, MICU1, ZNF235, MRPL58,
PSMB4, BROX, EID3, HNRNPH1P1, NUF2, CTD-2006C1.13, PPP1R3A, AMD1P4, UTP6, PCLAF, CASP6, TAAR5, BNIP3P10, ZHX1, AC006026.1, DTX2P1, VDAC3P1, TTLL9, HMGB3, CENPK, CCT3, TACC3, CZIB, ELOVL6, BIRC5,
PNP, MIDEAS, SET, STMP1, RP11-58A11.2, SNRPE, MRPL40, SRP9, HNRNPR, AC240274.1, WEE1, LSM12, UBE2T, AC008810.1, AL135745.1, KLHL28, ALDH7A1, SLC17A4, GPR18, ZWILCH, CDK1, IZUMO1, ULK4P2, ZNF701, NR1H3,
SNX29P2, WTAP, ACOT13, HMGN2, ZNF160, TRAPPC4, MRPS18C, UMPS, SRSF3, PPP1CB, TSLIG1, NUDT19, SNX27, TMEM33, ZC3H11B, RP11-300D11.3, MTPAP, METTL16, RO60, CCL28, POTEG, NANOG, NDUFA9P1, GLI3, RNF168,
TSPAN10, ZBTB8OSP2, GNL2, MS4A2, C1orf56, PAQR5, AC110754.3, SRP14, PHIP, NDUFA5P4, CHP1, IMMP1L, LRRC74B, PSMC3IP, MTHFD2P1, RANGRF, MZB1, SMN1, RAN, AP5S1, HILPDA, RPF2, NFATC2IP, KNL1, CKAP2
